vinculin binding
Bos taurus, Gene Ontology annotations

Binding to vinculin, a protein found in muscle, fibroblasts, and epithelial cells that binds actin and appears to mediate attachment of actin filaments to integral proteins of the plasma membrane.

Identifier: GO:0017166
Parent terms: is a cytoskeletal protein binding
Aspect: molecular function
Evidence codes: IBA biological aspect of ancestor; IEA electronic annotation; ISS sequence or structural similarity

Genes annotated directly (2):
- ACTN1 (actinin alpha 1): enables, ISS
- SYNM (synemin): enables, IBA

Genes annotated directly: enables, IEA (6):
- CORO2B (coronin 2B)
- SORBS3 (sorbin and SH3 domain containing 3)
- TLN1 (talin 1)
- UTRN (utrophin)
- DAG1 (dystroglycan 1)
- NRAP (nebulin related anchoring protein)
